# SUCLA2

Organism: Homo sapiens
Source: miEAA, NPInter mature

microRNAs (36):
hsa-miR-129-5p, hsa-miR-25-3p, hsa-miR-144-3p, hsa-miR-630, hsa-miR-603, hsa-miR-329-3p, hsa-miR-186-3p, hsa-miR-3157-5p, hsa-miR-3133, hsa-miR-302c-3p, hsa-miR-3148, hsa-miR-92a-1-5p, hsa-miR-367-3p, hsa-miR-569, hsa-miR-130a-3p, hsa-miR-16-1-3p, hsa-miR-362-3p, hsa-miR-548b-3p, hsa-miR-182-3p, hsa-miR-27a-3p, hsa-miR-1228-3p, hsa-miR-92b-3p, hsa-miR-21-3p, hsa-miR-363-5p, hsa-miR-1271-3p,
hsa-miR-96-5p, hsa-miR-377-3p, hsa-miR-23b-3p, hsa-miR-589-3p, hsa-miR-27b-3p, hsa-miR-93-3p, hsa-miR-181a-2-3p, hsa-miR-629-3p, hsa-miR-101-3p, hsa-miR-23a-3p, hsa-miR-128-3p
